Organism: Mus musculus
Source: Gene Ontology annotations
Aspect: biological process
Evidence codes: IEA electronic annotation; ISO sequence orthology

Genes annotated directly (2):
- Slc9a3 (solute carrier family 9 (sodium/hydrogen exchanger), member 3): involved in, ISO
- Ghsr (growth hormone secretagogue receptor): involved in, IEA

Further genes annotated to more specific terms (52):
Abcg2, Abcg5, Abcg8, Apoa1, Apoa2, Apoa4, Aqp1, Cldn15, Cldn2, Crh, Crhr2, Cyp8b1, Dgat1, Drd2, Enpp7, Epb41, Fgf10, Ghrl, Gpr39, Hamp, Hamp2, Hip1r, Isx, Kcnq1, Lep,
Lpcat3, Negr1, Neurod1, Neurog1, Nmu, Npr3, Npsr1, Nr1h2, Nr1h3, Oprk1, Oxt, Pawr, Ppp3ca, Prap1, Ptger3, Sct, Slc22a21, Slc22a5, Soat2, Stk39, Tac4, Tff2, Tifab, Tymp, Wnk1,
Wnk3, Wnk4

GO term: regulation of digestive system process
Any process that modulates the frequency, rate or extent of a digestive system process, a physical, chemical, or biochemical process carried out by living organisms to break down ingested nutrients into components that may be easily absorbed and directed into metabolism.
Identifier: GO:0044058
Parent terms: is a regulation of system process
Regulates: regulates digestive system process
Child terms with annotated genes: regulation of hindgut contraction (3); regulation of saliva secretion (8); regulation of gastric acid secretion (7); positive regulation of digestive system process (19); negative regulation of digestive system process (20); regulation of intestinal epithelial structure maintenance (3); regulation of pancreatic juice secretion (8); regulation of small intestinal transit (2); regulation of intestinal absorption (19); regulation of gastric motility (4); regulation of defecation (4)
